# Paravenous chorioretinal atrophy

Organism: Homo sapiens
Source: Human Phenotype Ontology gene annotations

Chorioretinal atrophy along the retinal veins.

Genes with this phenotype in their diseases (1):
- CRB1 (crumbs cell polarity complex component 1): pigmented paravenous retinochoroidal atrophy (OMIM:172870)

Identifier: HP:0007903
Parent terms: is a Chorioretinal atrophy
